KRT86 (Homo sapiens): relations recorded in curated interaction databases

KRT86 interacts with CAMK2B (IntAct/BioGRID) [PMID 32296183]; CCDC146 (IntAct/BioGRID) [PMID 32296183]; CDK18 (IntAct/BioGRID) [PMID 32296183]; CEP57 (IntAct/BioGRID) [PMID 32296183]; CFTR (IntAct) [PMID 36012204]; CREB5 (IntAct/BioGRID) [PMID 32296183]; CYSRT1 (IntAct/BioGRID) [PMID 32296183]; DDX39B (BioGRID) [PMID 32989256]; EGFR (BioGRID) [PMID 23956138]; EPPK1 (BioGRID) [PMID 33961781]; EPS15 (BioGRID) [PMID 19380743]; ERGIC1 (BioGRID) [PMID 33961781]; ESR2 (IntAct) [PMID 25604459]; EXOC4 (BioGRID) [PMID 33961781]; EZH2 (BioGRID) [PMID 36517590]; FHIP1A (IntAct) [PMID 34882091]; FHIP2B (IntAct) [PMID 34882091]; FYCO1 (BioGRID) [PMID 33961781]; GNE (IntAct/BioGRID) [PMID 32296183]; GRB2 (BioGRID) [PMID 19380743]; HGS (IntAct/BioGRID) [PMID 32296183]; HOOK2 (IntAct) [PMID 34882091]; HSD3B7 (IntAct/BioGRID) [PMID 32296183]; IFFO1 (BioGRID) [PMID 33961781]; IL16 (IntAct/BioGRID) [PMID 32296183].
KRT86 interacts with INA (BioGRID) [PMID 33961781]; ITPRID2 (BioGRID) [PMID 33961781]; JOSD1 (IntAct/BioGRID) [PMID 32296183]; KANK2 (IntAct/BioGRID) [PMID 32296183]; KRT14 (IntAct/BioGRID) [PMID 32296183]; KRT15 (IntAct/BioGRID) [PMID 25416956, 31515488, 32296183]; KRT16 (IntAct/BioGRID) [PMID 32296183]; KRT19 (IntAct/BioGRID) [PMID 32296183]; KRT25 (IntAct/BioGRID) [PMID 32296183]; KRT27 (IntAct/BioGRID) [PMID 32296183]; KRT28 (IntAct/BioGRID) [PMID 32296183]; KRT31 (IntAct/BioGRID) [PMID 32296183]; KRT32 (IntAct/BioGRID) [PMID 32296183]; KRT33B (IntAct/BioGRID) [PMID 32296183]; KRT34 (IntAct/BioGRID) [PMID 32296183]; KRT35 (IntAct/BioGRID) [PMID 32296183]; KRT36 (IntAct/BioGRID) [PMID 32296183]; KRT37 (IntAct/BioGRID) [PMID 32296183]; KRT38 (IntAct/BioGRID) [PMID 32296183]; KRT39 (IntAct/BioGRID) [PMID 32296183]; KRT40 (IntAct/BioGRID) [PMID 32296183]; KRT76 (IntAct/BioGRID) [PMID 32296183]; MAPKBP1 (IntAct/BioGRID) [PMID 32296183]; MEOX2 (IntAct/BioGRID) [PMID 25416956]; MGAT5B (BioGRID) [PMID 32296183].
KRT86 interacts with MKRN3 (IntAct/BioGRID) [PMID 32296183]; NEFM (BioGRID) [PMID 33961781]; NHLRC2 (BioGRID) [PMID 31594818]; NUDT8 (BioGRID) [PMID 33961781]; NUTF2 (IntAct/BioGRID) [PMID 32296183]; OBSL1 (BioGRID) [PMID 24711643]; ODF1 (IntAct/BioGRID) [PMID 32296183]; OFD1 (BioGRID) [PMID 33961781]; OIP5 (IntAct/BioGRID) [PMID 32296183]; OLIG3 (IntAct/BioGRID) [PMID 32296183]; OMA1 (BioGRID) [PMID 33961781]; PCM1 (BioGRID) [PMID 33961781]; PITRM1 (BioGRID) [PMID 33961781]; PMPCA (BioGRID) [PMID 33961781]; PMPCB (BioGRID) [PMID 33961781]; RESF1 (IntAct/BioGRID) [PMID 32296183]; RET (BioGRID) [PMID 33961781]; RTP5 (IntAct/BioGRID) [PMID 32296183]; SCCPDH (BioGRID) [PMID 33961781]; SHC3 (IntAct/BioGRID) [PMID 32296183]; TEKT4 (IntAct/BioGRID) [PMID 32296183]; TNF (BioGRID) [PMID 27545878]; TNIP2 (BioGRID) [PMID 27609421]; TSGA10IP (IntAct/BioGRID) [PMID 32296183]; UBR1 (BioGRID) [PMID 33961781].
KRT86 interacts with ZNF414 (IntAct/BioGRID) [PMID 32296183]; ZNF655 (IntAct/BioGRID) [PMID 32296183].
KRT86 is in a complex with KRT36 (IntAct) [PMID 14681455, 26181054, 32296183].